Set: PMC3571113 F1
Species: Homo sapiens
Database: Enrichr library PFOCR Pathways 2023
Study: PMC3571113
Set type: genes read from a pathway figure of a published paper
Resource: https://pfocr.wikipathways.org/

Genes (16):
RUNX2, EPHB4, WNT7B, JUNB, BMP2, APC, CAT, FGF2, TGFB1, DLX5, ATF4, LRP5, SOST, SATB2, WIF1, WNT9A
